Set: p72
Species: Homo sapiens
Database: Harmonizome dataset GeneRIF Biological Term Annotations
Set type: biological term
Association: gene-biological term associations from literature-supported statements describing functions of genes
Measurement: association by literature curation

Genes (10):
ESR1, MDM2, KAT2B, TP53, DDX17, FBXW7, EWSR1, DDX5, EP300, NOTCH1
